Compound: PD216946
Species: Homo sapiens
Database: Probes & Drugs

Targets (6):
- RORC (RAR related orphan receptor C): biochemical pActivity 4.45
- ALDH1A1 (aldehyde dehydrogenase 1 family member A1): biochemical pActivity 5.2
- MEN1 (menin 1): biochemical pActivity 4.6
- KMT2A (lysine methyltransferase 2A): biochemical pActivity 4.6
- TNKS2 (tankyrase 2): biochemical pActivity 6.38
- MAPK1 (mitogen-activated protein kinase 1): biochemical pActivity 5.0
